ergosterol biosynthetic process
Candida albicans SC5314, Gene Ontology annotations

The chemical reactions and pathways resulting in the formation of ergosterol, (22E)-ergosta-5,7,22-trien-3-beta-ol, a sterol found in ergot, yeast and moulds.

Identifier: GO:0006696
Synonyms: ergosterol anabolism; ergosterol biosynthesis; ergosterol formation; ergosterol synthesis
Parent terms: is a ergosterol metabolic process; is a sterol biosynthetic process; is a phytosteroid biosynthetic process; is a secondary alcohol biosynthetic process
Aspect: biological process
Evidence codes: IBA biological aspect of ancestor; IDA direct assay; IEA electronic annotation; IEP expression pattern; IGI genetic interaction; IMP mutant phenotype; ISS sequence or structural similarity

Genes annotated directly (17):
- ADR1 (DNA-binding transcription factor): acts upstream of or within, IDA PMID:37791798
- CYB5 (Cyb5p): acts upstream of or within, IMP PMID:15328107
- DAP1 (Dap1p): acts upstream of or within, IEA
- ERG1 (squalene monooxygenase): acts upstream of or within, IMP PMID:16246085; IMP PMID:15845783; ISS PMID:9161422 | involved in, IBA
- ERG11 (sterol 14-demethylase): acts upstream of or within, IGI with SGD:S000001049 PMID:7864896 | involved in, IBA
- ERG20 (bifunctional (2E,6E)-farnesyl diphosphate synthase/dimethylallyltranstransferase): acts upstream of or within, ISS PMID:14653518
- ERG24 (delta(14)-sterol reductase): acts upstream of or within, IGI with SGD:S000005224 PMID:11897574; ISS PMID:11897574 | involved in, IBA
- ERG25 (methylsterol monooxygenase): acts upstream of or within, ISS PMID:10543744 | involved in, IBA
- ERG251 (Erg251p): acts upstream of or within, IMP PMID:39078851 | involved in, IBA
- ERG26 (sterol-4-alpha-carboxylate 3-dehydrogenase (decarboxylating)): acts upstream of or within, IGI with SGD:S000002969 PMID:12702354; ISS PMID:12702354 | involved in, IBA
- ERG27 (3-keto-steroid reductase): acts upstream of or within, IGI with SGD:S000004090 PMID:15552648 | involved in, IBA
- ERG3 (C-5 sterol desaturase): acts upstream of or within, IGI with SGD:S000004046 PMID:10433965; IMP PMID:10433965; IMP PMID:16127034; IMP PMID:16436713; 1 more | involved in, IBA
- ERG5 (C-22 sterol desaturase): acts upstream of or within, ISS PMID:10390230 | involved in, IBA
- ERG6 (sterol 24-C-methyltransferase): acts upstream of or within, IMP PMID:37098889; IGI with SGD:S000004467 PMID:9593144 | involved in, IBA
- ERG7 (lanosterol synthase): acts upstream of or within, IGI with SGD:S000001114 PMID:2185141; IGI with SGD:S000001114 PMID:8486282 | involved in, IBA
- ERG9 (bifunctional farnesyl-diphosphate farnesyltransferase/squalene synthase): acts upstream of or within, ISS PMID:14653518 | involved in, IBA
- HOS1 (histone deacetylase): acts upstream of or within, IEP PMID:40112660

Genes annotated directly: involved in, IBA (9):
- ERG8 (phosphomevalonate kinase)
- ERG2 (C-8 sterol isomerase)
- CAALFM_CR09110CA (cytochrome-b5 reductase)
- HMG1 (hydroxymethylglutaryl-CoA reductase (NADPH))
- MCR1 (cytochrome-b5 reductase)
- ERG4 (delta(24(24(1)))-sterol reductase)
- ERG12 (mevalonate kinase)
- ERG13 (hydroxymethylglutaryl-CoA synthase)
- ERG10 (acetyl-CoA C-acetyltransferase)
